PMC10525645__F1
Homo sapiens, Harmonizome dataset PFOCR Pathway Figure Associations 2024

Abnormalities in Copper Status Associated with an Elevated Risk of Parkinson’s Phenotype Development (Pathway Figure Optical Character Recognition, )

Study: PMC10525645
Link: https://pfocr.wikipathways.org/figures/PMC10525645__F1.html
Set type: pathway
Association: protein-pathway associations extracted from figures in published literature
Measurement: association by literature curation

Genes (9):
CP, CCS, ATP7B, ATOX1, SLC25A3, ATP7A, SOD1, COMMD1, COX17
